NONHSAG019270
Homo sapiens, miEAA, NPInter precursor

microRNAs (6):
hsa-mir-107, hsa-mir-99a, hsa-mir-451a, hsa-mir-150, hsa-mir-6807, hsa-mir-99b
